Pathway: OADH complex synthesizes glutaryl-CoA from 2-OA
Species: Rattus norvegicus
Database: Reactome, Enrichment Map gene sets
Identifier: 10187203
Note: members projected from human orthologs

Genes (3):
Dhtkd1, Dld, Dlst
